# ADI iModulon

Organism: Salmonella enterica Typhimurium LT2
Source: iModulonDB, dataset core
Method: independent component analysis of an RNA expression compendium
Expression variance explained: 0.32%

Member genes:
- STM4463: putative arginine repressor [Transcription]
- STM4464: putative arginine repressor [Function unknown]
- STM4465: putative ornithine carbamoyltransferase [Amino acid transport and metabolism]
- STM4466: putative carbamate kinase [Amino acid transport and metabolism]
- STM4467: putative arginine deiminase [Amino acid transport and metabolism]

Category: Uncharacterized
